Organism: Macaca mulatta
Source: Gene Ontology annotations
Aspect: molecular function
Evidence codes: IEA electronic annotation

Genes annotated directly (2):
- ANPEP: enables, IEA
- NPEPPS: enables, IEA

GO term: alanyl aminopeptidase activity
Catalysis of the release of an N-terminal amino acid, preferentially alanine, from a wide range of peptides, amides and arylamides.
Identifier: GO:0016285
Synonyms: cytosol alanyl aminopeptidase activity
Parent terms: is a aminopeptidase activity
